GO term: ribosomal large subunit biogenesis
Species: Candida albicans SC5314
Database: Gene Ontology annotations
Description: A cellular process that results in the biosynthesis of constituent macromolecules, assembly, and arrangement of constituent parts of a large ribosomal subunit; includes transport to the sites of protein synthesis.
Identifier: GO:0042273
Synonyms: ribosomal large subunit biogenesis and assembly
Parent terms: is a ribonucleoprotein complex biogenesis; part of ribosome biogenesis
Child terms with annotated genes: ribosomal large subunit assembly (11); maturation of LSU-rRNA (30)
Aspect: biological process
Evidence codes: IBA biological aspect of ancestor; IEA electronic annotation

Genes annotated directly (2):
- RPF2 (rRNA-binding ribosome biosynthesis protein): acts upstream of or within, IEA
- CAALFM_C204570WA (uncharacterized protein): acts upstream of or within, IEA | involved in, IBA

Genes annotated directly: involved in, IBA (17):
- RRS1 (Rrs1p)
- NOC2 (mRNA-binding ribosome synthesis protein)
- REI1 (Rei1p)
- CAALFM_C302040CA (uncharacterized protein)
- RPL14 (60S ribosomal protein eL14)
- RLP24 (ATPase-activating ribosome biosynthesis protein)
- CAALFM_CR08590WA (AAA family ATPase)
- CAALFM_C205710CA (60S ribosomal protein eL33)
- MRT4 (Mrt4p)
- YTM1 (Ytm1p)
- SDA1 (Sda1p)
- NIP7 (ribosome biosynthesis protein)
- CAALFM_C209660WA (uncharacterized protein)
- CAALFM_CR08410WA (uncharacterized protein)
- NOG1 (putative GTPase)
- CAALFM_C208180CA (ribosome biosynthesis protein)
- NSA1 (ribosome biosynthesis protein)

Further genes annotated to more specific terms (38):
CAALFM_C104710CA, CAALFM_C105720WA, CAALFM_C204120CA, CAALFM_C205750WA, CAALFM_C207040WA, CAALFM_C208840WA, CAALFM_C306160CA, CAALFM_C306390WA, CAALFM_C405010WA, CAALFM_C405330CA, CAALFM_C504480CA, CAALFM_C602250WA, CAALFM_C602380WA, CAALFM_CR04170WA, CAALFM_CR06450WA, CAALFM_CR07080WA, CAALFM_CR07310WA, CAALFM_CR10260WA, CSI2, ERB1, HAS1, HIT1, LAS1, MAK16, MDN1,
MTG1, NSA2, PES1, RPF1, RPL35, RPL37B, RPL5, RPL7, RPL82, RPL8B, RRP15, SPB1, SSF1
